familial apolipoprotein C-II deficiency
Homo sapiens, Alliance of Genome Resources disease annotations

A familial chylomicronemia syndrome characterized by onset in adolescence or adulthood of hypertriglyceridemia and fasting chylomicronemia that has material basis in homozygous or compound heterozygous mutation in the APOC2 gene on chromosome 19q13.32.

Identifier: DOID:0111418
Synonyms: APOC2 deficiency; APOC2-RELATED DISORDER; Apolipoprotein C-II Deficiencies; Apolipoprotein C II Deficiency; familial APOC2 deficiency; familial apoC-II deficiency
Parent terms: is a autosomal recessive disease; is a familial chylomicronemia syndrome
Evidence codes: IAGP association of genotype and phenotype

Associated genes (1):
- APOC2 (apolipoprotein C2): implicated, IAGP
